Organism: Schizosaccharomyces pombe
Source: PomBase single-locus phenotype annotations

Genes whose perturbation gives this phenotype (1):
- mrz1 (ubiquitin-protein ligase E3): mrz1delta (deletion, cell growth assay) PMID:36088506

Phenotype: sensitive to selenite ion
A phenotype observed in the vegetative growth phase of the life cycle in which cells show increased sensitivity to selenite ((SeO3)2-) ions. Cells stop growing (and may die) at a concentration of selenite ions that allows wild type cells to grow.
Identifier: FYPO:0000749
Synonyms: hypersensitive to selenite ion; sensitive to selenite ion during vegetative growth; sensitive to selenite ions
Parent terms: is a increased sensitivity to chemical during vegetative growth
